# Bbx (bobby sox HMG box containing)

Organism: Mus musculus
Source: ChIP-Atlas target genes
Method: ChIP-seq peaks within 1 kb of the transcription start site, averaged over public experiments; at most 1,000 genes are listed

Genes ranked by mean peak score (230):
Polq Socs2 Cipc Mrpl12 Zcchc4 Ncbp3 Arhgef1 Nkiras2 Xtbd1 Sspn Sphk2 Rpl18 Pgk1 Lrrc59 Cox7a2 Rnf115 Polr3c Ube2z Psmd12 Mettl18 BC055324 Tab1 Nek4 Dnajc11 Sfi1
Wdr70 Mtmr6 Dhx8 Ddx46 Timm10 Kdm1a Rps27l Vars1 D17H6S56E-5 Tex14 Dnajc7 Pradc1 Cct7 Polr2c Adprs Mrps2 Mapkapk5 Clcn4 Ankle2 Ankrd46 Polr2j Rabl2 Rdm1 Rrp8 Ilk
Tomm22 Med4 Tbpl1 Rps3a1 Ncln Nsmce4a Cdiptos Cdipt Dusp12 Arl14ep Atg101 Zfp41 Ssrp1 Ddx18 Cacng2 Ttc5 Rpl7l1 Rad1 Brix1 Zfp335 Npas4 Ndufb7 Abcd4 Rps17 Mdc1
Bola3 H2ac19 H2ac18 Nip7 Cog8 Prickle4 Mrnip Frs3 Zscan25 Srp68 Eapp Cnot8 Oasl1 Kdm3b Nle1 Tchp Smarcd1 H1f4 Cops8 Uchl5 Ro60 Nup85 Arl8b Smim12 Asb6
Dus1l Dhrs4 Ythdf2 Mrps33 Snrpd1 Rbm17 Slc9a1 Rnf216 Knl1 Ciz1 Mdp1 Dpy19l4 Gtf3c6 Psmb3 Gtf3c4 Ddx31 Zc3h7a Zfp62 Atp5mc2 Api5 Uqcrc2 Rabggta Polr1has Polr1h Rbm25
Eef1akmt2 Sf3a3 Rpl36 Pcbp2 Cops4 Ark2n Msx2 Fam133b Mtres1 Ccdc57 Rbbp5 Ttc4 Nomo1 Fra10ac1 Inpp5e Prpsap1 Ints1 Got2 Zkscan5 Zfp661 Mrps5 Supv3l1 Ndufs7 Ift46 Endov
Eif3g Bfar Mrps7 Gga3 Adrm1 Dync1li2 Agfg1 Phlda3 Cep120 Rab33b Rpl10 Pigo Rubcn Fyttd1 Prmt5 Zfp113 Tex261 C1qbp Trim41 Akr1a1 Ylpm1 Snrpe Scaf8 Asf1a Slc35b1
Hibch Nme6 Dennd6b Rps29 Nus1 Ipo13 Srd5a1 Polr3a Nsun2 Cops9 Mfsd12 Zbtb49 Lyar Mrps10 Med23 Gorasp2 Tox4 Rab2b Lemd2 Utp3 Zscan12 Lyrm4 Fars2 Elac1 Slc33a1
Rgl2 H4f16 Zfp148 Polr2e Pin4 Tfb2m Pabpc4 Cnst H1f3 Anapc11 Alyref Xrn1 Polg Wdr45b Alad Nsfl1c Aars2 1700066M21Rik Tssk6 Ndufa13 Ercc1 Actr6 Tcf4 Vdac2 Polr3f
Dzank1 Polr3e Hadhb Hadha Trip11
